# mitotic recombination

Organism: Candida parapsilosis CDC317
Source: Gene Ontology annotations
Aspect: biological process
Evidence codes: IEA electronic annotation

The exchange, reciprocal or nonreciprocal, of genetic material between one DNA molecule and a homologous DNA region that occurs during mitotic cell cycles.

Genes annotated directly (1):
- RAD51 (recombinase): acts upstream of or within, IEA

Further genes annotated to more specific terms (7):
- MSH2 (mismatch repair ATPase)
- MSH3 (mismatch repair protein)
- POL1 (DNA-directed DNA polymerase alpha catalytic subunit)
- RAD1 (ssDNA endodeoxyribonuclease)
- RAD10 (Rad10p)
- RAD50 (MRX complex DNA-binding subunit)
- YBL053 (Ybl053p)

Identifier: GO:0006312
Parent terms: is a DNA recombination
Child terms with annotated genes: gene conversion at mating-type locus (7)
